Set: gastric epithelium
Species: Homo sapiens
Database: Harmonizome dataset TISSUES Text-mining Tissue Protein Expression Evidence Scores
Description: Epithelium of the stomach. (BRENDA Tissue and Enzyme Source Ontology, BTO_0000500)
Set type: tissue
Association: protein-tissue associations from automated text-mining of biomedical literature
Measurement: association by text-mining

Genes (428):
RGMA, RUNX3, CXCL8, TFF2, MUC5B, GAST, GKN2, PPP1R10, MUC6, PTPN11, GKN1, TFF1, MUC2, CDX2, PTGS2, TP53, ATP4A, ATP12A, CDH1, NOD1, SHH, MUC1, SRC, PCNA, EGFR,
BAX, HIP1R, PSCA, SMOX, NFKBIA, CLDN18, IL1B, AICDA, HBEGF, CASP3, TLR4, HSPD1, TNF, MARK2, MMP7, LGR5, CD74, BHLHA15, PGC, ZBTB2, TJP1, MIR185, PTPN3, AREG, CLDN4,
CCND1, JUN, GSDMA, TOX, CDKN1A, NKRF, GSDMD, PTPRA, DCLK1, CCL20, PDAP1, ADAM20, CTSE, MLH1, SLC9A4, CAPN8, CDKN2A, ARHGEF6, HRH2, STAT3, CLDN7, FASLG, LARP7, DNAH8, LEP,
SLC26A9, SPTBN5, TGFB1, PTPRZ1, FGF20, DNTT, ATP4B, IHH, CHFR, GSDMC, GIT1, LEPR, ZNF267, ADAM17, USP10, TLR5, TFF3, AKT1, MET, KDM5A, CDX1, FABP1, MUC4, CASP8, VSIG1,
GLI1, TRIP4, CDKN1B, CLDN3, OCLN, TLR2, BIRC5, RILP, SOX2, BCL2, CD4, CLDN1, ABO, SST, FOXL1, TNFRSF10A, MIR146A, PSMB1, FOS, VOPP1, TRAF6, IKBKB, URGCP, SMAD4, PIGH,
FPR3, SLC18A2, POLR1H, MIRLET7A3, BARX1, STX7, CASP9, FGFR2, SLC4A2, CTSZ, RASSF1, PPARG, HDC, KLF12, ZNF2, NELFB, VAMP7, CD44, BMPR1A, FOXA3, SH3GLB1, CTNND1, CBLIF, EZH2, CCK,
CXXC4, PKD1L3, CD55, AIFM1, F2RL1, HMOX1, IQGAP2, FGF10, WTAP, KRT7, ICAM1, SFRP5, CCKBR, MT2A, RELA, EZR, HIF1A, KLK7, CARD14, SOD2, ADAM10, PDLIM7, CENPH, HSP90AA1, SERPINB2,
CTTN, DLX2, MAP3K7, GSDMB, GALE, FUT2, HRAS, DNMT1, MIR215, ADRM1, ADGRG2, EFNB1, S100A2, SMO, PTPRB, MAP3K3, LMAN2, HTRA1, LY96, WNT5A, HDAC1, KCNA6, IL1A, MAPK8, ARID1A,
STOML2, MKI67, MAPK14, SSR2, HSPA4, ANXA10, PTGER4, CAT, IL32, WFDC1, PIGC, CD82, BIRC3, EPHB2, TNFSF10, LMO7, ILK, TGFBR1, MMP3, EIF2AK3, ACIN1, CEMIP, CDC25C, STX3, PLAU,
ODC1, CHGA, MIF, BCL2L1, KRT18, CAPG, ARPC2, FGF22, MUC7, GATA6, FGF2, ETHE1, CD46, MAZ, NBR1, HOXA5, NRAS, LXN, FADD, GMDS, KEAP1, TRA2B, TLR9, RAC3, KRAS,
RASSF2, RAC1, SULT2B1, CD79A, MIR212, ZNF10, SKP2, PTGS1, MUC16, GDF15, ARHGEF2, GLI2, CCR6, BCL2L11, WFDC2, NFE2L2, FHIT, PAK1, SAV1, FGF7, LGALS7, KRT20, CCL2, ANXA2, KLF8,
LGALS2, IGF1, DDIT3, RPL11, EXTL3, ISX, LOX, IL12RB2, DAPK1, MUC3A, REG4, TP53BP2, BIRC2, MTUS1, ZHX2, TGFBR2, KLF5, DMBT1, EPCAM, EGR1, ERBB2, PLA2G1B, S100A7, GATA4, PCBP1,
FUT3, ALOX5, VEGFA, RAPGEF1, OPCML, LAMB2, DVL1, MDM2, EREG, NSMF, GADD45A, CREB1, CCNB1, NOG, TNS1, RNASE7, CRKL, CEACAM6, PCBP2, TRPV1, CXCL5, NTHL1, PARP1, CHI3L1, ATF3,
MUC13, TRPA1, S100A4, CD2AP, POT1, CCDC134, OR2D2, NPR3, MAP1LC3B, KCNJ10, TRPM8, TCEAL7, KCNA1, MMP17, EBI3, C20orf144, IL27, RASAL1, OSR1, CXCR1, ANXA5, GRHL2, CEBPZ, SDC4, DUOX2,
DUOX1, IRAK1, MIR107, RCN1, VRK1, TCF4, FPR2, LMO1, MMP9, CDK8, TRIB3, MIRLET7B, IL6ST, NPPB, IL27RA, IL12RB1, IRAK4, SSTR3, JUNB, IL33, STX4, TREM1, DEFB104B, CXCR2, MMP1,
MCM2, CDKN2B, FRZB, EPB41L2, DOK1, LGALS3, MALT1, SLBP, USP7, ATP1B1, VCP, PTP4A1, BCL10, ADGRB1, MYO1A, PTPRD, PTPN12, ZEB2, TJP2, SRI, MAP3K5, KCNB2, FXYD3, ACTR2, YBX3,
RRM2B, PITX1, EIF6, PSMC6, PROCR, HFE, EPB41L1, CTSS, RPL13A, MMP2, SLC4A4, SPRY4, SUFU, DLC1, ITPR3, YBX1, TNFRSF10B, BAG1, CRK, KCNC2, VIPR2, MCM7, DVL3, CDC42, BTC,
USF1, AKAP17A, LRIG1
